Organism: Mus musculus
Source: Enrichr library KOMP2 Mouse Phenotypes 2022
Set type: genes associated with a phenotype
Resource: https://www.mousephenotype.org/

Genes (73):
- Abce1 (ATP-binding cassette, sub-family E member 1)
- Ap2a1 (adaptor-related protein complex 2, alpha 1 subunit)
- Ap4e1 (adaptor-related protein complex AP-4, epsilon 1)
- Asb1 (ankyrin repeat and SOCS box-containing 1)
- B3galt1 (UDP-Gal:betaGlcNAc beta 1,3-galactosyltransferase, polypeptide 1)
- Bach2 (BTB and CNC homology, basic leucine zipper transcription factor 2)
- Bmp10 (bone morphogenetic protein 10)
- Casq1 (calsequestrin 1)
- Cisd2 (CDGSH iron sulfur domain 2)
- Cmtr2 (cap methyltransferase 2)
- Cox19 (cytochrome c oxidase assembly protein 19)
- Cspp1 (centrosome and spindle pole associated protein 1)
- Cstb (cystatin B)
- Cxxc4 (CXXC finger 4)
- Cyria (CYFIP related Rac1 interactor A)
- Dbndd2 (dysbindin domain containing 2)
- Dgke (diacylglycerol kinase, epsilon)
- Dgkh (diacylglycerol kinase, eta)
- Dhfr (dihydrofolate reductase)
- Dusp3 (dual specificity phosphatase 3 (vaccinia virus phosphatase VH1-related))
- Efr3b (EFR3 homolog B)
- Ehmt1 (euchromatic histone methyltransferase 1)
- Eomes (eomesodermin)
- Exph5 (exophilin 5)
- F10 (coagulation factor X)
- Fam185a (family with sequence similarity 185, member A)
- Fgd3 (FYVE, RhoGEF and PH domain containing 3)
- Flot2 (flotillin 2)
- Fto (FTO alpha-ketoglutarate dependent dioxygenase)
- Fut4 (fucosyltransferase 4)
- Gorasp1 (golgi reassembly stacking protein 1)
- Gpcpd1 (glycerophosphocholine phosphodiesterase 1)
- Hip1 (huntingtin interacting protein 1)
- Hmgn1 (high mobility group nucleosomal binding domain 1)
- Hoxa2 (homeobox A2)
- Ints10 (integrator complex subunit 10)
- Lrrc8c (leucine rich repeat containing 8 family, member C)
- Ly6g6d (lymphocyte antigen 6 family member G6D)
- Mab21l4 (mab-21-like 4)
- Mr1 (major histocompatibility complex, class I-related)
- Mrps18c (mitochondrial ribosomal protein S18C)
- Mrps22 (mitochondrial ribosomal protein S22)
- Myo10 (myosin X)
- Myoz1 (myozenin 1)
- Nedd4 (neural precursor cell expressed, developmentally down-regulated 4)
- Orc6 (origin recognition complex, subunit 6)
- Pawr (pro-apoptotic WT1 regulator)
- Pbrm1 (polybromo 1)
- Pdpr (pyruvate dehydrogenase phosphatase regulatory subunit)
- Phykpl (5-phosphohydroxy-L-lysine phospholyase)
- Pik3cb (phosphatidylinositol-4,5-bisphosphate 3-kinase catalytic subunit beta)
- Prkcz (protein kinase C, zeta)
- Rab18 (RAB18, member RAS oncogene family)
- Rab4a (RAB4A, member RAS oncogene family)
- Rasal3 (RAS protein activator like 3)
- Rev3l (REV3 like, DNA directed polymerase zeta catalytic subunit)
- Rhbdf2 (rhomboid 5 homolog 2)
- Selenbp1 (selenium binding protein 1)
- Sh2d5 (SH2 domain containing 5)
- Slc16a2 (solute carrier family 16 (monocarboxylic acid transporters), member 2)
- Spatc1l (spermatogenesis and centriole associated 1 like)
- Srprb (signal recognition particle receptor, B subunit)
- Stk26 (serine/threonine kinase 26)
- Tbr1 (T-box brain transcription factor 1)
- Tex2 (testis expressed gene 2)
- Tfap4 (transcription factor AP4)
- Tmod3 (tropomodulin 3)
- Trank1 (tetratricopeptide repeat and ankyrin repeat containing 1)
- Trap1 (TNF receptor-associated protein 1)
- Trmt10a (tRNA methyltransferase 10A)
- Trub1 (TruB pseudouridine (psi) synthase family member 1)
- Usp38 (ubiquitin specific peptidase 38)
- Wscd2 (WSC domain containing 2)

Set: Decreased Circulating Creatinine Level (MP:0005554)
